Disease: Brunner syndrome
Species: Xenopus laevis
Database: Alliance of Genome Resources disease annotations
Description: An amino acid metabolic disorder characterized by recessive X-linked inheritance, impaired monoamine metabolism, impulsive aggressiveness and mild mental retardation that has material basis in mutation in the MAOA gene on chromosome Xp11.
Identifier: DOID:0060693
Synonyms: BRNRS; MAOA-RELATED CONDITION; monoamine oxidase A deficiency
Parent terms: is a X-linked recessive disease; is a intellectual disability; is a impulse control disorder; is a syndrome; is a amino acid metabolic disorder
Evidence codes: IEA electronic annotation

Associated genes (2):
- maoa.L (monoamine oxidase A L homeolog): implicated via orthology, IEA based on MAOA (Hsa)
- maoa.S (monoamine oxidase A S homeolog): implicated via orthology, IEA based on MAOA (Hsa)
